Amish nemaline myopathy
Homo sapiens, Orphanet rare diseases and associated genes

A type of nemaline myopathy (NM) only observed in several families of the Amish community.

Identifier: ORPHA:98902
Parent terms: is a Nemaline myopathy; is a Congenital nemaline myopathy; is a Qualitative or quantitative defects of troponin

Associated genes (1):
- TNNT1 (troponin T1, slow skeletal type): disease-causing germline mutation(s), PMID:10952871
